# larval abdominal segment 9

Organism: Drosophila melanogaster
Source: FlyBase phenotype annotations (phenotypic class, or the anatomical structure affected)

Any abdominal segment 9 of the larva.

Genes whose perturbation gives this phenotype (2):
- E(z) (Enhancer of zeste): E(z)<32> (maternal effect, heat sensitive) PMID:2341036
- egh (egghead): egh<7> (third instar larval stage) PMID:22493273; egh<62d18> (third instar larval stage) PMID:22493273

Further genes annotated to more specific terms (8):
- odd (odd skipped)
- insc (inscuteable)
- trk (trunk)
- ftz-f1 (ftz transcription factor 1)
- tra2 (transformer 2)
- Abd-B (Abdominal B)
- numb (numb)
- hry (hairy)

Identifier: FBbt:00001756
Parent terms: is a abdominal segment 9; is a larval terminal segment; part of larval telson
Child terms with annotated genes: male genital disc (1); abdominal 9 ventral denticle belt (5); hypodermal muscle of larval abdominal 9 (2)
